hsa-miR-654-5p
Homo sapiens, ENCORI (starBase), predicted sites supported by Argonaute CLIP-seq

Targets (1868):
AAK1 ABCA2 ABCB8 ABCF2 ABHD2 ABHD6 ABI3BP ABL1 ABL2 AC007040.2 AC010132.3 AC011448.1 AC011511.4 AC026954.2 AC068831.6 AC073508.2 AC092143.1 AC093525.2 AC106886.5 AC124312.1 AC132217.2 AC137834.1 AC139530.2 AC244197.3 ACAP2
ACHE ACP1 ACTMAP ACTN4 ACTR1A ACTR1B ACVR1B ACVR2A ACVR2B ACVRL1 ADAM19 ADAMTS19 ADAP1 ADCY9 ADD1 ADGRA3 ADGRG1 ADGRL1 ADGRL3 ADI1 ADIPOR1 ADISSP ADM ADM2 ADNP
ADRM1 AEN AFAP1 AGAP3 AGFG2 AGO1 AGO2 AGRN AHCY AHDC1 AHNAK AHRR AIF1L AJUBA AK4 AKAP10 AKAP11 AKAP13 AKAP8 AKT1 AKT1S1 AL022238.3 AL157935.2 AL591806.2 ALDH5A1
ALDH6A1 ALG10 ALG10B ALG12 ALPK3 ALPL ALPP AMMECR1L AMOTL2 AMPD2 ANGEL1 ANKH ANKRD13B ANKRD40 ANKRD52 ANKRD54 ANKS1A ANO10 ANP32B ANXA11 AP000350.4 AP000944.5 AP001267.5 AP001931.2 AP1M1
AP2A1 AP2B1 AP2M1 AP3S1 AP3S2 APC APC2 APH1A APLN APPBP2 APTX AQP1 ARAF ARF1 ARF3 ARFGAP2 ARHGAP1 ARHGAP23 ARHGAP29 ARHGAP32 ARHGAP35 ARHGAP5 ARHGDIA ARHGDIB ARHGEF12
ARHGEF7 ARID1A ARID3A ARK2C ARK2N ARL10 ARL2BP ARL4C ARL4D ARL5B ARL8A ARNT2 ARPC2 ARPIN-AP3S2 ARPP19 ARV1 ASAP1 ASH1L ASIC1 ASXL2 ATE1 ATF7 ATG13 ATG16L1 ATL2
ATN1 ATOSB ATP11A ATP13A1 ATP1A1 ATP1A3 ATP1B2 ATP2A2 ATP2B1 ATP2B4 ATP5MF ATP6AP1 ATP6V0A1 ATP6V0C ATP6V1E1 ATP8B1 ATP9A ATPAF1 ATRN ATXN1 ATXN1L ATXN2L ATXN3 ATXN7L3 ATXN7L3B
AURKB AXL B4GALT1 B4GALT5 BACE2 BAHCC1 BAHD1 BAK1 BAP1 BAZ1B BAZ2A BBC3 BCAM BCAT1 BCCIP BCL2L11 BCL2L2-PABPN1 BCL7A BCL9L BCOR BCORL1 BEND3 BEND7 BET1L BGN
BHLHE40 BHLHE41 BICD2 BLOC1S5-TXNDC5 BLTP2 BMF BMP1 BMP2 BMPR2 BORCS8 BRD1 BRD4 BRI3BP BRK1 BRPF3 BRWD1 BSCL2 BSDC1 BSG BSN BTBD2 BTN3A2 BX255925.3 C11orf21 C11orf86
C12orf43 C19orf12 C19orf25 C1orf216 C1QTNF5 C3orf52 CABLES2 CACUL1 CALM3 CALR CAMK2N2 CAMTA2 CANT1 CAPN15 CAPN5 CAPNS1 CAPZB CARD10 CARM1 CASC3 CASP2 CASZ1 CAVIN1 CBFA2T3 CBL
CBLB CBLN2 CBX5 CBX6 CBX7 CC2D1B CCDC117 CCDC80 CCDC97 CCL22 CCN2 CCND2 CCNJL CD151 CD248 CD276 CD44 CD48 CD55 CD74 CD99L2 CDC25A CDC34 CDC37 CDC42
CDC42BPB CDC42EP1 CDC42EP2 CDC42EP4 CDC50B CDCP1 CDHR5 CDIPT CDK10 CDK16 CDK18 CDK2AP1 CDK2AP2 CDK4 CDK5R1 CDK8 CDK9 CDKN2A CDKN2B CDS2 CDYL2 CEACAM19 CEBPA CELF1 CELSR2
CENPB CENPL CEP170B CERS5 CERS6 CFL1 CFL2 CGN CHCHD10 CHD3 CHERP CHMP1A CHMP7 CHPF CHRAC1 CHST1 CHTF8 CIAPIN1 CISH CITED2 CITED4 CKB CLASP1 CLCN5 CLCN6
CLDN5 CLEC11A CLEC16A CLIP3 CLPS CLSTN1 CLSTN2 CLUH CMIP CMTM4 CNN2 CNNM3 CNNM4 CNOT1 CNOT12 CNPY4 CNTN2 COA4 COL12A1 COL1A1 COL2A1 COL4A5 COL4A6 COL5A1 COL6A1
COL6A2 COLEC12 COLQ COPG1 COPS8 COQ7 CORO2B COTL1 COX6B1 COX8A CPNE1 CPSF1 CPSF7 CPT1A CRABP2 CRACR2B CREB1 CREB3L1 CREB3L2 CREB5 CREBBP CRMP1 CRTC2 CRTC3 CS
CSF1 CSF3 CSK CSNK1E CSNK1G1 CSNK2A1 CSRNP1 CSRP1 CST3 CTCF CTDSP1 CTDSP2 CTNNA1 CTNNBIP1 CTNND1 CTSD CTXN1 CUX1 CXADR CXXC1 CYB561A3 CYB561D1 CYB5R3 CYBRD1 CYFIP2
CYTH3 CZIB DAB2IP DAG1 DAP DBN1 DBNL DCAF12 DCAF15 DCAF16 DCAF7 DCK DCN DCP1A DCTN1 DCTN3 DDA1 DDAH1 DDIAS DDX17 DDX39A DDX6 DEDD DENND11 DENND1A
DENND2B DENND4B DENND5A DENR DERPC DGCR2 DGKZ DHCR24 DHFR DHX34 DIAPH1 DIDO1 DIP2B DIRAS1 DLC1 DLG4 DLG5 DLX2 DLX3 DMWD DNAAF5 DNAJC13 DNAJC6 DNMBP DNMT1
DOC2A DOCK5 DOT1L DPF2 DPYSL2 DPYSL4 DPYSL5 DRG2 DUSP3 DUSP4 DVL1 DVL3 DYNC1LI2 DYNLL2 DYNLRB1 DYRK2 E2F1 E2F2 E2F4 EAF1 EDEM1 EDN1 EEF2K EEFSEC EEIG1
EEIG2 EEPD1 EFHD2 EFNA1 EFNA3 EFNB1 EGFL7 EGR1 EHD1 EHD2 EHD3 EIF2AK2 EIF2B1 EIF2S2 EIF2S3 EIF3B EIF4E2 EIF4EBP2 EIF5A ELAPOR1 ELAPOR2 ELFN2 ELK3 ELK4 ELL
ELL2 ELMO1 ELOVL1 EMILIN1 EN2 ENO1 EP400 EPAS1 EPB41L1 EPN1 ERF ERFE ERG28 ERGIC1 ERI3 ERO1A ERRFI1 ESAM ESYT2 ETV3 EVC EVI5L EXOC8 EXTL3 EYA3
F11R F2R FADS2 FAF1 FAF2 FAIM2 FAM117A FAM117B FAM131A FAM167A FAM168B FAM171B FAM193A FAM193B FAM219A FAM222A FAM222B FAM234A FAM43A FAM53B FAM8A1 FARP1 FAS FASN FAU
FBLN1 FBRS FBXL19 FBXL20 FBXO17 FBXO34 FBXO46 FBXW2 FGD5 FGFR1 FGFR3 FHIP2A FHL1 FHL2 FIGN FJX1 FKBP1A FKBP8 FKBP9 FLNA FLNB FLNC FLOT2 FLRT2 FLT4
FMNL1 FMNL2 FMNL3 FNBP1 FNDC10 FOSL1 FOSL2 FOXK1 FOXK2 FOXL2 FOXO3 FOXP4 FOXRED2 FRAT2 FRMD6 FSCN1 FSTL1 FTSJ3 FURIN FXYD6 FYCO1 FYN FYTTD1 FZD5 FZD7
G6PD GABARAPL1 GALNT10 GALNT17 GALNT4 GANAB GAPDH GAS7 GATA2 GATAD2B GATD1 GBF1 GDAP2 GDI1 GET3 GFAP GIGYF1 GINS1 GINS3 GIPC1 GIT1 GK5 GLB1 GLCCI1 GLE1
GLIPR2 GLRX3 GLRX5 GLUL GLYR1 GMEB2 GNA12 GNAS GNB1 GNG12 GNG13 GNPTAB GOLGA1 GOLGA2 GOLGA3 GOLPH3L GOSR2 GPC1 GPC4 GPM6B GPR157 GPR176 GPS1 GPS2 GPSM1
GPX7 GRAMD1B GRB2 GRIA4 GRIN1 GRIN2D GRINA GRK2 GRK3 GRPEL2 GRWD1 GSE1 GSK3A GSR GTF3C4 GTPBP2 GUCY1A1 GYS1 H1-0 H1-10 H2BC15 H2BC21 H2BC5 HACD3 HAPSTR1
HAUS5 HAX1 HCFC1 HDAC2 HDAC7 HDGF HDGFL3 HEATR1 HEG1 HELZ2 HIC1 HIC2 HID1 HIF1A HIF1AN HIF3A HIP1 HIP1R HIPK2 HIPK3 HK1 HLA-C HM13 HMG20A HMG20B
HMGA1 HMGXB4 HNF4A HNF4G HNRNPA2B1 HNRNPK HNRNPUL1 HNRNPUL2-BSCL2 HOXA4 HOXB2 HOXB9 HOXC11 HOXC4 HOXC8 HOXD11 HP1BP3 HPCA HPS1 HSF1 HSP90AB1 HSPB1 HSPB6 HSPB7 HSPG2 HUS1
HUWE1 HYOU1 ICAM1 ICMT ID2 ID3 IDS IFFO2 IFNAR1 IGF1R IGF2 IGF2BP1 IGFBP5 IKZF2 IL6R ILRUN IMP4 IMPDH1 INO80E INPP5B INPP5D INPPL1 INTS2 IP6K2 IPCEF1
IPO9 IQSEC1 IQSEC2 IRF2BP1 IRGQ IRS1 ISCA1 ISCU IST1 ITFG1 ITGA3 ITGA5 ITGB2 ITGB4 ITM2B ITM2C ITPKB ITPRIP ITPRIPL2 JADE2 JCAD JDP2 JMJD4 JMJD8 JPH4
JUP KCNC3 KCNC4 KCNK1 KCNK5 KCTD12 KCTD15 KCTD17 KCTD2 KDELR1 KDM2A KDM3B KDM4A KDM4B KDM5B KDM6B KDM7A KHDRBS1 KHSRP KIAA1217 KIAA1671 KIF21B KIF3C KIFBP KLC2
KLF16 KLF2 KLF7 KLHDC3 KLHL18 KLHL21 KLHL3 KMT2A KMT2D KMT5A KPNA4 KPNA6 KPNB1 KRAS KRT7 KRT8 KSR2 L1CAM LAMC1 LAMP2 LAMTOR1 LAMTOR4 LARP1 LARP4 LARP6
LASP1 LATS1 LCLAT1 LDLR LDLRAD2 LDOC1 LEPROT LFNG LGALS3BP LHX6 LIMD1 LIMK1 LIN7A LINGO1 LIPG LIX1L LMAN2L LMNA LONRF3 LOXL2 LPAR3 LRATD2 LRCH1 LRCH4 LRP10
LRP6 LRP8 LRRC20 LRRC8A LSM12 LSM7 LTBP3 LUZP1 LY6E LYPD3 LYPLA2 LYRM4 LYSMD1 LZTS3 MACF1 MAF MAF1 MAFF MAFG MAFK MAML1 MAN2C1 MAP1A MAP1B MAP1LC3B
MAP2K3 MAP2K7 MAP3K1 MAP3K12 MAP3K9 MAP4K4 MAPK11 MAPK1IP1L MAPK3 MAPKAP1 MAPKAPK2 MAPKAPK3 MAPRE2 MARCHF9 MARCKSL1 MARVELD1 MAST3 MAT2A MAU2 MAVS MAZ MBD1 MBD6 MC1R MCL1
MCM2 MCM4 MCM5 MCRIP1 MDK MDM4 MEA1 MECP2 MED15 MED29 MEF2D MEIS1 MET MEX3A MFN2 MFRP MFSD12 MGAT3 MGAT4A MGLL MID1 MID1IP1 MIDEAS MIDN MIER2
MIF MINK1 MKI67 MKNK2 MLEC MLF2 MLLT1 MLPH MLXIP MMP14 MMP2 MN1 MNT MOCS2 MORC2 MPDZ MPST MPV17 MPZ MPZL1 MRAS MRC2 MRPL30 MRPL4 MRPL49
MRPS18A MRTFA MRTFB MSI1 MSI2 MSN MTA1 MTA3 MTAP MTCH1 MTCL2 MTFR1 MTMR1 MTPN MTR MTSS2 MUL1 MXD4 MXRA7 MYADM MYH9 MYL12B MYLK MYO18A MYO1C
MYO9A MYORG MYPOP MYRF MYT1L N4BP1 NAA40 NAA50 NAA60 NAB1 NACC1 NACC2 NALF2 NANOS1 NAP1L4 NAPA NARS1 NAV3 NBEAL2 NCBP3 NCKAP5L NCKIPSD NCOA3 NCOA7 NCOR2
NCS1 NCSTN NDOR1 NDST1 NDUFB10 NDUFB11 NECAP1 NECTIN1 NECTIN2 NEDD4 NEDD4L NEIL2 NEK9 NEMP1 NES NF2 NFASC NFAT5 NFATC3 NFE2L1 NFIA NFIB NFIC NFIX NFYC
NHERF1 NHERF2 NHLRC2 NHP2 NID1 NIN NIPA1 NIPSNAP2 NKAIN1 NKAIN2 NKD1 NKIRAS2 NME4 NMT1 NOL4L NOTCH1 NOTCH2 NOTCH3 NOVA2 NPDC1 NPLOC4 NPTX1 NPTXR NR2C2 NR6A1
NRGN NRIP1 NSD2 NSMF NTM NTRK2 NTSR1 NUAK2 NUDCD3 NUDT16 NUDT21 NUDT3 NUDT8 NUP153 NXPE3 OAF OAS3 OAZ2 OCRL OGA OGG1 OLFM1 ONECUT3 OS9 OSBP2
OSBPL3 OSBPL8 OTUB1 OTUD5 P3H4 P4HB PA2G4 PABPN1 PACS1 PALM2AKAP2 PATL1 PBX1 PBX3 PCBD1 PCDH1 PCDH11X PCDHGA1 PCDHGA10 PCDHGA11 PCDHGA12 PCDHGA2 PCDHGA3 PCDHGA4 PCDHGA5 PCDHGA6
PCDHGA7 PCDHGA8 PCDHGA9 PCDHGB1 PCDHGB2 PCDHGB3 PCDHGB4 PCDHGB5 PCDHGB6 PCDHGB7 PCDHGC3 PCDHGC4 PCDHGC5 PCGF3 PCYT2 PDCD6-AHRR PDE2A PDE4B PDGFA PDGFB PDHA1 PDIA6 PDLIM1 PDLIM5 PDLIM7
PDPN PDPR PDXDC1 PDXK PDXP PEA15 PEAK1 PEDS1 PEDS1-UBE2V1 PEG10 PELP1 PER1 PEX26 PFKFB3 PGAM1 PGAP2 PGAP4 PHACTR2 PHAF1 PHB1 PHC2 PHC3 PHF1 PHF12 PHF13
PHF19 PHLDA3 PIDD1 PIGM PIGW PIK3C3 PIK3R1 PIK3R6 PIM3 PINX1 PIP4K2A PIP5K1C PITPNA PITPNM2 PKD1 PKM PKNOX1 PLAG1 PLAGL2 PLAU PLCB3 PLD3 PLEKHA6 PLEKHH3 PLK1
PLOD1 PLP2 PLPP1 PLPP3 PLSCR3 PLXNA1 PLXNA2 PLXNA3 PLXNB2 PLXND1 PMEPA1 PML PMM2 PNMA6A POC1B-GALNT4 PODXL POFUT2 POGZ POLR1B POLR1D POLR2A POLR2E POLR3H POM121 POU2F1
PPARA PPARD PPARGC1B PPDPF PPIF PPM1F PPM1G PPM1L PPME1 PPP1CA PPP1R12A PPP1R16B PPP1R9B PPP3CA PPP4C PPP5C PPP6C PPP6R1 PPP6R2 PPP6R3 PPTC7 PRC1 PRCC PRDM1 PRDM6
PRDX2 PREX1 PRICKLE1 PRKACA PRKAR2A PRKCI PRKCSH PRMT2IP PROSER3 PRR12 PRR13 PRRC1 PRSS8 PRXL2A PRXL2C PSAP PSD3 PSD4 PSMA2 PSMF1 PTBP1 PTBP3 PTDSS2 PTGFRN PTK2B
PTK7 PTMA PTMS PTOV1 PTP4A2 PTPA PTPN1 PTPN11 PTPN9 PTPRA PTPRN PUM1 PVR PXDC1 PXN PYGB PYGO2 QKI QSER1 QSOX1 R3HDM1 R3HDM2 RAB13 RAB1B RAB22A
RAB2B RAB31 RAB35 RAB3D RAB4A RAB5C RAB6B RAB7A RAB8A RABAC1 RAC2 RAI1 RALBP1 RALGPS1 RALGPS2 RANBP3 RAP1GAP2 RAP2B RAPH1 RARG RASEF RAVER1 RBM38 RBM42 RBM47
RBM8A RBPJ RBPMS2 RC3H1 RCCD1 RCOR1 RDH11 RDX REEP3 REEP4 RELA REPIN1 RER1 RERE RET REXO1 RFWD3 RFX1 RGMB RGP1 RGS5 RHBDD2 RHOA RHOB RHOD
RHOF RHPN1 RICTOR RIMS4 RIN3 RIPOR1 RNASEK RNF11 RNF122 RNF144A RNF157 RNF187 RNF220 RNF26 RNF4 RNF40 RNF41 RNF44 RNH1 RNPEPL1 RNPS1 ROBO4 ROGDI RORC RPA1
RPH3A RPL23 RPL28 RPL29 RPL4 RPRD1B RPS10-NUDT3 RPTOR RPUSD1 RRAS RREB1 RRP15 RTF1 RTL6 RTL8C RTN3 RUBCN RUSC1 RUSF1 RXRA RYR2 S100A11 S100PBP SAE1 SALL1
SAMD4B SARM1 SASS6 SBK1 SBNO1 SCAF8 SCAMP4 SCAMP5 SCARB2 SCD SCLY SCRIB SCRN1 SDC1 SEC13 SEC14L1 SEC16A SEC24C SEL1L SELENOI SELENON SELENOT SEMA3B SEMA4B SEMA4C
SEMA6A SEPTIN10 SEPTIN11 SEPTIN6 SEPTIN8 SEPTIN9 SERF2 SERINC2 SERPINE1 SERPING1 SESN2 SESN3 SETD1A SETD2 SETD7 SF3A1 SF3A3 SF3B3 SFMBT2 SFN SFPQ SFXN3 SFXN5 SGSH SGSM3
SGTA SH2B3 SH2D3C SH3BP2 SH3BP5L SH3GL1 SH3GLB2 SH3KBP1 SH3PXD2A SH3PXD2B SHANK3 SHE SHMT1 SIK1 SIK2 SIM2 SIN3B SIRPA SIRT7 SIX5 SKA2 SKI SLC11A2 SLC12A4 SLC12A7
SLC12A9 SLC16A2 SLC16A3 SLC17A9 SLC1A4 SLC1A5 SLC20A2 SLC22A17 SLC22A23 SLC23A2 SLC25A1 SLC25A10 SLC25A19 SLC25A23 SLC25A39 SLC25A44 SLC29A4 SLC2A4RG SLC35A2 SLC35E2B SLC36A1 SLC38A1 SLC38A7 SLC39A9 SLC43A2
SLC44A2 SLC66A2 SLC6A15 SLC6A6 SLC6A8 SLC71A2 SLC7A1 SLC7A2 SLC7A5 SLC7A6OS SLC8A2 SLC9A1 SLK SMAD3 SMAD5 SMAP2 SMARCC2 SMARCE1 SMCR8 SMG5 SMG6 SMG9 SMIM3 SMOC1 SMURF1
SMYD5 SNAPC4 SNRPB SNRPN SNTB1 SNTB2 SNW1 SNX30 SOBP SOD3 SORBS3 SORT1 SOWAHA SOX12 SOX4 SOX7 SP2 SPARC SPATA2 SPATA2L SPHK1 SPIN1 SPIN4 SPINDOC SPINT1
SPRY1 SPRY4 SPRYD3 SPSB1 SPSB4 SPTAN1 SPTBN2 SPTLC2 SPTSSA SRCAP SRCIN1 SRF SRGAP1 SRM SRSF1 SRSF11 SSBP3 SSU72 ST13 ST3GAL4 ST6GALNAC6 STARD3 STARD4 STARD7 STAT6
STAU1 STC1 STEAP2 STEAP3 STIM1 STK24 STK25 STK35 STK39 STMN2 STRIP1 STRN4 STX1A STX1B STX2 STX3 SUB1 SUMF2 SUN2 SUPT16H SUPT5H SUSD6 SUV39H1 SUV39H2 SUZ12
SYBU SYN1 SYNM SYNPO2L SYNRG SYP SYT11 SYT7 SZRD1 TAB1 TANC2 TAOK2 TAOK3 TAPT1 TBC1D10B TBC1D14 TBC1D20 TBC1D22A TBC1D24 TBC1D5 TBKBP1 TBR1 TCEA1 TCF3 TCF7L2
TCOF1 TEAD1 TEAD3 TEF TET3 TEX261 TFAP2A TGFB1 TGFBR1 TGIF2 TGM2 TGOLN2 THBS1 THOC7 THOP1 THRA THRAP3 THRB THUMPD3 THY1 TICAM2 TIGAR TIMM10 TIMP2 TIMP3
TINAGL1 TK1 TK2 TLE1 TLE3 TLE5 TLN1 TMBIM1 TMBIM6 TMCC3 TMED10 TMED7-TICAM2 TMED9 TMEM120B TMEM131 TMEM143 TMEM164 TMEM178B TMEM185B TMEM201 TMEM229B TMEM235 TMEM256-PLSCR3 TMEM258 TMEM50A
TMEM59L TMEM80 TMEM97 TMT1A TNFRSF10B TNFRSF21 TNFRSF8 TNFSF9 TNKS TNPO2 TNPO3 TNRC18 TNRC6A TNRC6B TNS1 TOB2 TOM1L2 TOMM20 TONSL TOP3B TOR3A TOR4A TP53 TP53I11 TP53INP1
TP53INP2 TPD52L2 TPM1 TPM2 TPM3 TPM4 TPRA1 TPRG1L TRAF3 TRAK1 TRAM2 TRANK1 TRAP1 TRAPPC14 TRIB1 TRIM14 TRIM3 TRIM33 TRIM35 TRIM4 TRIM41 TRIM46 TRIM55 TRIM62 TRIM8
TRIO TRIOBP TRIP13 TRMT61A TSC1 TSC22D3 TSC22D4 TSKU TSPAN14 TSPAN3 TSPAN4 TSPAN9 TSPYL4 TSR1 TSR2 TTC3 TTC7A TTL TTYH3 TUB TUBB3 TUBB4A TULP3 TULP4 TXLNA
TXLNG TXNDC5 TXNIP TYK2 U2AF2 UBALD1 UBE2B UBE2E2 UBE2F-SCLY UBE2G1 UBE2M UBE2Q1 UBE2V1 UBE2Z UBLCP1 UBP1 UBQLN1 UBR3 UBR4 UBTF UBXN7 UGCG UGGT1 ULK1 UNC119B
UQCR11 UQCRC1 URM1 USB1 USF3 USP22 USP4 USP54 VAC14 VAMP2 VANGL1 VANGL2 VAT1 VCL VDAC2 VDAC3 VGLL4 VMP1 VPS25 WASF2 WASF3 WBP1L WBP2 WDR1 WDR3
WDR6 WDR7 WDR82 WDTC1 WFS1 WIPF2 WIPI2 WNK2 WNK4 WNT5B WWP2 XIRP1 XYLT2 YBX1 YKT6 YLPM1 YPEL3 YTHDF3 YWHAB YWHAE YWHAH YWHAZ Z83844.2 ZBTB18 ZBTB2
ZBTB20 ZBTB34 ZBTB39 ZBTB4 ZBTB47 ZBTB7A ZBTB7B ZC3H15 ZC3H4 ZC3H7B ZC3HAV1 ZCCHC24 ZDHHC21 ZDHHC5 ZDHHC8 ZER1 ZFHX3 ZFP36 ZFP36L1 ZFP36L2 ZFX ZHX3 ZIC2 ZKSCAN8 ZMAT2
ZMIZ1 ZMIZ2 ZMYM3 ZMYND19 ZMYND8 ZNF106 ZNF117 ZNF124 ZNF142 ZNF207 ZNF263 ZNF275 ZNF28 ZNF280C ZNF324 ZNF362 ZNF37A ZNF385A ZNF391 ZNF500 ZNF503 ZNF513 ZNF516 ZNF579 ZNF587
ZNF598 ZNF609 ZNF618 ZNF629 ZNF655 ZNF692 ZNF696 ZNF703 ZNF706 ZNF710 ZNF714 ZNF747 ZNF783 ZPR1 ZSCAN32 ZSWIM4 ZSWIM8 ZYX
